Mouse Motor Cortex-cross-species cluster-Layer 6 Glutamatergic Neuron, Intratelencephalon-Projecting 3
Mus musculus, Enrichr library Azimuth 2023

Set type: marker genes of a cell type
Resource: https://azimuth.hubmapconsortium.org/

Genes (9):
- 4930555F03Rik (RIKEN cDNA 4930555F03 gene)
- Ca12 (carbonic anhydrase 12)
- Gm15825 (predicted gene 15825)
- Smim32 (small integral membrane protein 32)
- Lxn (latexin)
- Nr2f2 (nuclear receptor subfamily 2, group F, member 2)
- Nr4a2 (nuclear receptor subfamily 4, group A, member 2)
- Oprk1 (opioid receptor, kappa 1)
- Smoc2 (SPARC related modular calcium binding 2)
